GO0045104 intermediate filament cytoskeleton organization
Homo sapiens, miEAA, miRWalk GO mature

microRNAs (20):
- hsa-miR-877-3p
- hsa-miR-215-5p
- hsa-miR-26a-5p
- hsa-miR-218-5p
- hsa-miR-200a-3p
- hsa-miR-155-5p
- hsa-miR-200c-3p
- hsa-miR-26b-5p
- hsa-miR-331-3p
- hsa-miR-192-5p
- hsa-miR-124-3p
- hsa-miR-429
- hsa-miR-335-5p
- hsa-miR-32-5p
- hsa-miR-141-3p
- hsa-miR-33a-5p
- hsa-miR-484
- hsa-miR-186-5p
- hsa-miR-615-3p
- hsa-miR-200b-3p
